Chronic fatigue
Homo sapiens, DisGeNET, all sources

UMLS: C0518656
Class: Finding

Score 0.1 to 0.3 (17):
BRCA1, BRCA2, CDKN2A, KRAS, SMAD3, SMAD4, MC2R, STAR, TK2, TP53, TXNRD2, PALLD, NNT, STRN4, MRAP, FKRP, PALB2
